Gene set: upper limb amyotrophy
Species: Homo sapiens
Database: Harmonizome dataset HPO Gene-Disease Associations
Description: Muscular atrophy involving the muscles of the upper limbs. (Human Phenotype Ontology, HP_0009129)
Link: http://compbio.charite.de/hpoweb/showterm?id=HP:0009129
Set type: phenotype
Association: gene-phenotype associations by mapping disease genes to disease phenotypes
Measurement: association by data aggregation

Genes (11):
GARS1, PLOD3, SPG11, SLC52A3, DCTN1, INF2, TRPV4, FLNC, SLC39A13, ALS2, BSCL2
